# paraxial mesoderm formation

Organism: Macaca mulatta
Source: Gene Ontology annotations
Aspect: biological process
Evidence codes: IEA electronic annotation

The process that gives rise to the paraxial mesoderm. This process pertains to the initial formation of the structure from unspecified parts.

Genes annotated directly (1):
- FOXC1 (forkhead box C1): involved in, IEA

Identifier: GO:0048341
Parent terms: is a mesoderm formation; part of paraxial mesoderm morphogenesis
